Gene set: cellular response to X-ray (GO:0071481)
Species: Drosophila melanogaster
Database: FlyEnrichr library GO Biological Process GeneRIF Predicted zscore
Set type: genes predicted for the term from their co-expression with genes already linked to it

Genes (91):
fred, ewg, Oamb, Dop1R2, Sema2b, Ace, Rh7, cmpy, nSyb, Hs3st-A, sNPF, tsl, toy, rg, fwe, Lar, unc-13, Atg1, Hr3, Pka-C1, Sema1a, AGO1, 5-HT1A, miple1, Syt4,
Rbfox1, rdgB, Rtnl1, CaMKII, Pur-alpha, Syn, PIP4K, mbl, Eip93F, tow, rl, Galphao, eIF4EHP, wit, Schip1, pHCl-1, ths, 5-HT2B, rut, mGluR, RabX4, mei-P26, pan, Zyx, Sdc,
Alk, Rab3, Syt1, Shal, Nlg2, Ten-a, Cow, Nlg3, dlg1, Lis-1, 2mit, Pdp1, Appl, lap, Actbeta, ey, jeb, cpo, Eph, Cadps, Ephrin, Rbp, Nep3, Octalpha2R, Snap25,
Tob, elav, Gfrl, futsch, Lrp4, RhoGAPp190, Plc21C, sgg, sr, hth, PlexB, dnc, chn, pre-mod(mdg4)-AD, sdt, CASK
